# enlarged prostate gland ventral lobe

Organism: Mus musculus
Source: Mouse Genome Informatics, Mammalian Phenotype annotations of single-gene genotypes

increased size of the rodent prostate lobe that is located below the ventral aspect of the bladder neck

Genes whose perturbation gives this phenotype (1):
- Msmb (beta-microseminoprotein): Msmb<tm1Xuan>/Msmb<tm1Xuan> PMID:15674347

Further genes annotated to more specific terms (3):
- Prlr (prolactin receptor)
- Cyp19a1 (cytochrome P450, family 19, subfamily a, polypeptide 1)
- Akap12 (A kinase anchor protein 12)

Identifier: MP:0031357
Synonyms: enlarged ventral prostate gland; increased prostate gland ventral lobe size; large ventral prostate gland; large VP
Parent terms: is a abnormal prostate gland ventral lobe morphology
Child terms with annotated genes: increased prostate gland ventral lobe weight (2); prostate gland ventral lobe hyperplasia (2)
